Gene set: MP_ABNORMAL_PANCREATIC_DUCT_MORPHOLOGY
Species: Mus musculus
Database: MSigDB 2026.2.Mm, Mammalian Phenotype Ontology
Description: any structural anomaly of the excretory duct of the exocrine pancreas that collects fluid containing digestive enzymes and transports it to the duodenum
Exact source: MP:0009143

Members (12):
Slc5a7 Pdx1 Invs Bicc1 Cys1 Pkd2 Ift88 Pkhd1 Socs2 Pkd1 Hnf1b Cftr
